Disease: Schmid metaphyseal chondrodysplasia
Species: Mus musculus
Database: Rat Genome Database disease ontology annotations
Description: A metaphyseal dysplasia that results in dwarfism and bowed legs.
Identifier: DOID:0080021
Synonyms: COL10A1-RELATED CONDITION; COL10A1-RELATED DISORDERS; dwarfism, Schmid metaphyseal chondrodysplasia; Japanese type spondylometaphyseal dysplasia; MCDS; METAPHYSEAL CHONDRODYSPLASIA, SCHMID TYPE
Parent terms: is a metaphyseal dysplasia; is a Metaphyseal Chondrodysplasia
Evidence codes: IAGP association of genotype and phenotype; ISO sequence orthology

Genes annotated directly (1):
- Col10a1 (collagen, type X, alpha 1): IAGP from MouseDO; ISO from OMIM; ISO from CTD PMID:19035365
